# fructose 2,6-bisphosphate biosynthesis

Organism: Homo sapiens
Source: Biocyc, Enrichment Map gene sets

Genes (5):
- PFKFB3 (6-phosphofructo-2-kinase/fructose-2,6-biphosphatase 3)
- PFKFB4 (6-phosphofructo-2-kinase/fructose-2,6-biphosphatase 4)
- TIGAR (TP53 induced glycolysis regulatory phosphatase)
- PFKFB1 (6-phosphofructo-2-kinase/fructose-2,6-biphosphatase 1)
- PFKFB2 (6-phosphofructo-2-kinase/fructose-2,6-biphosphatase 2)

Identifier: PWY66-423
